# Norethindrone

Organism: Homo sapiens
Source: Enrichr library MAGMA Drugs and Diseases
Set type: genes mapped to variants associated with a trait
Resource: https://github.com/nybell/drugsets/tree/main/DATA/GENESETS

Genes (9):
AR CGB5 CYP2C19 NFE2L2 NTS PGR PLG PRL PZP
